# JVE253

Organism: Homo sapiens
Source: Harmonizome dataset DepMap CRISPR Gene Dependency
Set type: cell line
Association: gene-cell line associations by sensitivity of cell line to gene knockdown
Measurement: relative cell proliferation

Mucinous Adenocarcinoma of the Colon and Rectum cell line (Cancer Dependency Map)

Genes (233):
TP53, CUL4A, RARG, ID1, MPZL2, CYB5D1, RXRA, CDH1, TP73, COLEC11, DUSP6, GLUL, PPARG, C2orf69, VWCE, ADGRE3, EGR1, ZCCHC7, SERP2, EHBP1L1, AIMP1, PLA2G4B, IFIT2, RAB3IP, TCF7L2,
PPP4R3B, GRK2, PDHB, KCNT1, LY6E, NAA16, GDI2, PDHA1, EFNB3, CEP104, ATRAID, HSD17B14, KRT2, GPR25, MACO1, SLC18B1, SLC19A3, PTP4A2, REEP4, IGF2R, OR1J2, SIVA1, ZNF225, LTBP1, FAM86B2,
GTF3C6, CYB5R4, TGIF1, CTXN3, KLF2, TENT4B, NDUFA3, ERRFI1, SEC24C, PER2, CHST11, NACC1, PCDHB5, C6orf136, DGKA, OR56B4, IL18RAP, PHF2, SLC25A19, WIPI2, PPME1, ZNF644, EEIG1, ZNF559, GPRC5D,
JKAMP, USP4, FAF1, ABCC10, ARHGAP29, ELAPOR1, FNDC7, PIAS1, AMER1, RAPGEF5, ATP2B3, RAD51B, WIZ, ITM2B, KRTAP21-2, RAB35, ELMO3, CPD, FBXO11, SYNE2, FURIN, TOMM5, DDRGK1, PLEKHA6, CNTNAP1,
HCCS, NHLRC3, FAM120A, USP1, ZNF141, SERF2, HDGFL2, PGM5, PYHIN1, PTH1R, HLA-DQA1, CAPN3, C1QTNF8, FIBP, RB1CC1, CYP2J2, EFHD2, IRF2BP1, GPSM2, PRPSAP2, CTRL, VPS4B, PTBP2, PSENEN, IGF1R,
SERPINB6, CASKIN2, IL15, AP3B2, KCTD5, IL18BP, NDUFA1, PIKFYVE, OTUB2, HOXC8, RNH1, MTMR11, TM7SF2, FBXO15, APH1A, ELK4, OR52N1, SLC41A1, DAG1, SLC18A1, CCNF, SLC6A8, RGS14, GSK3A, NAA38,
FASN, TFPT, CIMAP1B, USP32, ZYX, ASPRV1, CYP2C8, MLLT6, ARF3, ATP2B1, DCAF17, LAMC1, C2CD4D, COIL, TOR4A, DOCK5, TIA1, XPR1, NDUFA12, POLR1D, OR5H6, ZNF658, OR2AG1, CNTNAP3B, VAMP2,
PAPLN, CTNNA1, TRMT6, DGKD, ERCC1, GPR176, ZNF845, LRATD1, TAS2R10, KCNC4, NHERF2, PLN, ZFPM2, CTNNB1, CCNC, TMBIM1, VEGFA, B3GAT2, AGO3, GPATCH1, AHDC1, LYPD5, COX10, ERCC4, PSG8,
ZYG11B, MBTD1, TIPRL, IDH3B, STAT5A, GRIP1, NCSTN, TROAP, CYP1B1, CASP6, CDC42EP4, BLZF1, OR2L3, FOXE3, KMT2B, RGS8, ADNP, CNTN1, SLC1A5, ATG101, KAT14, TAF11, GRIN2B, TEX29, HNRNPUL2,
USH1G, PCDHB4, RGS19, KIDINS220, ERMAP, IDH3G, LRRC8B, GOT1

Link: https://depmap.org/portal/cell_line/ACH-002664
